regulation of brown fat cell differentiation
Homo sapiens, miEAA, miRPathDB GO Biological process mature

microRNAs (7):
- hsa-miR-101-3p
- hsa-miR-128-3p
- hsa-miR-133b
- hsa-miR-144-3p
- hsa-miR-199a-3p
- hsa-miR-199a-5p
- hsa-miR-34a-3p
